Organism: Homo sapiens
Source: Probes & Drugs

Targets (4):
- KCNH2 (potassium voltage-gated channel subfamily H member 2): biochemical pActivity 5.52
- OPRM1 (opioid receptor mu 1): cellular pActivity 5.45
- ABCB11 (ATP binding cassette subfamily B member 11): biochemical pActivity 4.07
- OPRD1 (opioid receptor delta 1): biochemical pActivity 8.34; cellular pActivity 9.25

Compound: PD201565
